Organism: Homo sapiens
Source: ChEA3, GTEx co-expression library
Content: the 300 genes whose expression follows the factor's most closely across GTEx samples

Co-expressed genes (300):
ADGRB2 PACSIN1 SNPH JPH3 DLG4 BRSK1 CASKIN1 MAP1A GNG3 CACNG3 SEPTIN3 GDAP1L1 ELFN2 TAGLN3 KIF3C FAIM2 GRIN1 FBXO41 CELF5 SEPTIN5 ATCAY RAB3A DLGAP3 SNX32 MAP3K10
CHRNB2 PRKAR1B MGAT5B CA11 LMTK3 RAB6B CALM3 BRINP1 RIMS4 PDZD4 C2orf80 KCNK4 STMN3 SULT4A1 SYN1 GRIA3 HSD11B1L CDK5 ADGRB1 CEND1 NYAP1 LINGO1 RUNDC3A CACNG7 KIF1A
KCNH3 IDS NRSN2 PLPPR5 SVOP ARNT2 SNTG1 SERP2 FOXG1 JPH4 STK32C LRRC4B SMIM45 SYN2 GRIN2B ASPNAT HPCAL4 NRG3 SCAMP5 PHF24 LINC01122 CDK5R1 CSMD1 NCS1 FRMPD4
ASTN1 FXYD7 RGS7 FAM120A2P RNF208 KIAA1549L KIF5A CAMK1G TTBK1 PIANP KCNIP4 CHN1 DLG2 APBA1 NRSN1 TMEM59L CELF4 DLGAP2 FSD1 ABHD8 FBLL1 LRRTM2 SYT3 C11orf87 SHISA7
TMEM132D GRIA2 ARF3 KCNAB2 AJAP1 FAM171A2 C1orf216 MIR124-2HG CDK5R2 SH2D5 CTNNA2 CAMK2A GAP43 PNMA8B CDIP1 FBXL16 PLPPR3 DEAF1 MAP2 CEP15 BRINP2 GABRB3 MAPK10 MORN4 ADGRA1
CIT MYT1L OLFM1 KCNQ3 ITPKA ZDHHC22 PPP2R2B CPNE6 ACTR3B KCNJ4 VAMP2 KBTBD11 PPP2R2C CLEC2L PRMT8 REEP2 CAMK2N1 TSPAN7 AK5 KCNF1 CGREF1 GNB1 CPLX1 KCNQ2 NSF
SV2A GLRB SYP PRKCG MAP7D2 AGAP3 PGBD5 MAGEE1 CDH9 ARHGEF9 RPH3A BTBD9 PIN1 KIAA0319 VSTM2A SEMA6B FAM81A VSTM2B NRGN CHRM1 BEX5 BAIAP2-DT CTNND2 SLC4A10 PPFIA2
ANKRD34C-AS1 IQSEC2 COL26A1 CRACDL PPP4R4 JAKMIP1 LRRC4C DLGAP1 RIMKLA MAPK8IP2 PRRT1 EPB41L1 SYNGR3 RTN3 PTPRD-DT RIMS3 GRM7 KCNN1 BTBD8 NOVA2 RNFT2 HECW1 FDX2 KIRREL3 GABBR2
VSTM2A-OT1 SNCB GNAO1 WSB2 ZNF365 PSD TPPP ACTL6B EPHX4 APC2 STOML1 DGKZ LRFN2 PCDH8 PRRT3 ICAM5 PNMA2 MAPT CSRNP3 SYT5 AGAP2 MCF2L2 EFNB3 DACH2 LANCL2
YWHAH NPM2 AGBL4 CABP1 CHST1 CALM1 PPP3R1 GABRA3 WNT10B NIM1K ASIC2 ENTREP2 KIF5C NAPB SMIM10L2B SHANK1 KCTD16 PDXP SLITRK5 TTC9B MMP17 SORCS3 CADM2 GABRG2 LRRTM3
SLC6A17 CCDC106 FRRS1L RASL10A GAD1 DCX APBA2 CHST10 CTXN2 PALM GDI1 HAR1B MYO5A MLLT11 PPP1R9B SCG3 ERC2 LINC01963 TMEM121 CSMD2 SYT11 KCNIP1 CCK SCN2B TCEAL5
NAP1L2 CAMKV GABRA2 CACNG8 KRT222 PPP1R16B CSPG5 BEX2 LINC02389 C1QTNF4 ANKS1B CAMKK1 PTPRN2 LGI1 HCN2 ADGRB3 CCDC184 FAM234B ATP6V1H NANOS3 ACOT7 FKBP1B GDAP1 RAPGEF4-AS1 NCAN

Transcription factor: DPF1 (double PHD fingers 1)
